# familial hyperinsulinism

Organism: Homo sapiens
Source: GenCC gene-disease validity submissions

Genes (1):
- ABCC8 (ATP binding cassette subfamily C member 8): definitive (autosomal recessive, Myriad Women's Health)

Identifier: MONDO:0017182
